Organism: Bradyrhizobium diazoefficiens USDA 110
Source: iModulonDB, dataset modulome
Method: independent component analysis of an RNA expression compendium
Expression variance explained: 0.12%

Member genes:
- blr4764
- bll1674
- bll2297
- bll6405
- blr6103
- bsl5756
- blr6132
- bsl1965
- bll8255
- blr3644
- bll0070
- blr4824
- bll0075
- bsl2183
- bsl3422
- blr3304
- blr3887
- bsl7389
- bsr7390
- bll1462
- blr1328
- bll7634
- blr6548
- blr3553
- bll3442
- blr6578
- blr0494
- blr4844
- blr2243
- bll0286
- bll4725
- blr3951
- bll7174
- blr7567
- blr0608
- bll4207
- bsl4622
- bll8171
- bll2567
- bll2698
- bll7056
- blr0854
- bll8192
- bll4008
- bll7658
- blr7866
- blr0084
- blr1573
- blr8004
- blr1902
- blr8022
- bll4315
- bsl1111
- bsr0022
- blr7867
- blr0410
- bsl1937
- blr2099

iModulon: Unchar-1 iModulon
Regulator: Unchar
Function: Unknown
Category: Uncharacterized
